Slow channel syndrome
Homo sapiens, DisGeNET, all sources

UMLS: C0393934
Class: Disease or Syndrome

Score below 0.1, mostly text-mined (6):
ACHE CHRNE PLEC COLQ CST7 DBNL
